Organism: Mus musculus
Source: miEAA, miRPathDB GO Molecular function mature

microRNAs (6):
mmu-miR-125b-2-3p, mmu-miR-148a-3p, mmu-miR-148b-3p, mmu-miR-152-3p, mmu-miR-1960, mmu-miR-201-5p

microRNA set: insulin-like growth factor binding
